adenylate cyclase activity
Escherichia coli K-12, Gene Ontology annotations

Catalysis of the reaction: ATP = 3',5'-cyclic AMP + diphosphate.

Identifier: GO:0004016
Synonyms: adenylyl cyclase activity
Parent terms: is a cyclase activity; is a phosphorus-oxygen lyase activity
Aspect: molecular function
Evidence codes: IBA biological aspect of ancestor; IDA direct assay; IEA electronic annotation

Genes annotated directly (1):
- cyaA (adenylate cyclase): enables, IDA PMID:6300054; IEA; IBA
